# regulation of chromosome condensation

Organism: Mus musculus
Source: Gene Ontology annotations
Aspect: biological process
Evidence codes: IEA electronic annotation; IMP mutant phenotype; ISO sequence orthology

Any process that modulates the rate, frequency, or extent of chromosome condensation, the progressive compaction of dispersed interphase chromatin into threadlike chromosomes prior to mitotic or meiotic nuclear division, or during apoptosis, in eukaryotic cells.

Genes annotated directly (3):
- Ccnb1 (cyclin B1): involved in, ISO; IEA
- Mcph1 (microcephaly, primary autosomal recessive 1): acts upstream of or within, IMP (regulates chromosome condensation) PMID:20169082
- Wapl (WAPL cohesin release factor): acts upstream of or within, IMP PMID:23975099

Further genes annotated to more specific terms (12):
Ncapg2, Smc4, Ncapg, Baz1b, Smc2, Ncapd3, Ep300, Ctps1, Ncaph2, Smarca5, Ncapd2, Ncaph

Identifier: GO:0060623
Parent terms: is a regulation of chromosome organization
Regulates: regulates chromosome condensation
Child terms with annotated genes: negative regulation of chromosome condensation (4); regulation of mitotic chromosome condensation (2); positive regulation of chromosome condensation (8)
